ANG (Homo sapiens): relations recorded in curated interaction databases

ANG interacts with ABCG8 (BioGRID) [PMID 21988832]; ACADM (IntAct) [PMID 28777577]; ACAT1 (IntAct) [PMID 28777577]; ACTC1 (HPRD) [PMID 8127865]; ACTG1 (IntAct) [PMID 28777577]; ACTN2 (BIND/IntAct/HPRD) [PMID 15737636]; ACTR2 (IntAct) [PMID 28777577]; AKAP13 (IntAct) [PMID 28777577]; ALDH18A1 (IntAct) [PMID 28777577]; ANP32B (IntAct) [PMID 28777577]; ANXA2 (IntAct) [PMID 24457100]; AP2B1 (IntAct) [PMID 28777577]; API5 (IntAct) [PMID 28777577]; AQR (IntAct) [PMID 28777577]; ARHGEF1 (IntAct) [PMID 28777577]; ATP5F1A (IntAct) [PMID 28777577]; ATP5F1B (IntAct) [PMID 28777577]; ATP6AP1 (IntAct/BioGRID/HPRD) [PMID 16169070]; CAND1 (IntAct) [PMID 28777577]; CCAR2 (IntAct) [PMID 28777577]; CCT3 (IntAct) [PMID 28777577]; CCT4 (IntAct) [PMID 28777577]; CCT5 (IntAct) [PMID 28777577]; CCT7 (IntAct) [PMID 28777577]; CCT8 (IntAct) [PMID 28777577].
ANG interacts with CDK1 (IntAct) [PMID 28777577]; CDK2 (IntAct) [PMID 28777577]; CDK3 (IntAct) [PMID 28777577]; CIT (IntAct) [PMID 28777577]; CRIPTO (IntAct/BioGRID/HPRD) [PMID 16169070]; CTBP2 (IntAct) [PMID 28777577]; CTNNA1 (IntAct) [PMID 28777577]; CYFIP2 (IntAct) [PMID 28777577]; DDB1 (IntAct) [PMID 28777577]; DDX39A (IntAct) [PMID 28777577]; DDX39B (IntAct) [PMID 28777577]; DDX49 (IntAct) [PMID 28777577]; DNAJA2 (IntAct) [PMID 28777577]; DNAJB1 (IntAct) [PMID 28777577]; EEF1A1 (IntAct) [PMID 28777577]; EEF1A1P5 (IntAct) [PMID 28777577]; EEF1G (IntAct) [PMID 28777577]; EFEMP1 (IntAct) [PMID 28777577]; EIF4A1 (IntAct) [PMID 28777577]; ELP1 (IntAct) [PMID 28777577]; ENG (IntAct) [PMID 28777577]; FST (IntAct) [PMID 17991437]; GMPS (IntAct) [PMID 28777577]; GSTZ1 (IntAct) [PMID 28777577]; HNF4A (BIND) [PMID 14988562].
ANG interacts with HNRNPH1 (IntAct) [PMID 28777577]; HSPA1A (IntAct) [PMID 28777577]; HSPA1B (IntAct) [PMID 28777577]; HSPA8 (IntAct) [PMID 28777577]; HSPB1 (IntAct) [PMID 28777577]; HSPD1 (IntAct) [PMID 28777577]; IPO7 (IntAct) [PMID 28777577]; KHSRP (IntAct) [PMID 28777577]; KPNB1 (IntAct) [PMID 28777577]; LGALS1 (IntAct) [PMID 28777577]; MAGED2 (IntAct) [PMID 28777577]; MAP1B (IntAct) [PMID 28777577]; MAT2A (IntAct) [PMID 28777577]; MCM3 (IntAct) [PMID 28777577]; MCM7 (IntAct) [PMID 28777577]; MDM2 (BioGRID) [PMID 22266868]; MRE11 (IntAct) [PMID 28777577]; MSH2 (IntAct) [PMID 28777577]; MSH6 (IntAct) [PMID 28777577]; MTA1 (IntAct) [PMID 28777577]; MTA3 (IntAct) [PMID 28777577]; MTHFD1 (IntAct) [PMID 28777577]; MYCT1 (IntAct) [PMID 28777577]; NAP1L1 (IntAct) [PMID 28777577]; NCAPD2 (IntAct) [PMID 28777577].
ANG interacts with NELFCD (IntAct) [PMID 28777577]; NONO (IntAct) [PMID 28777577]; ORC2 (IntAct) [PMID 28777577]; PCBP1 (IntAct) [PMID 28777577]; PCBP2 (IntAct) [PMID 28777577]; PCMT1 (IntAct) [PMID 28777577]; PCNA (IntAct) [PMID 28777577]; PDIA3 (IntAct) [PMID 16368681]; PDLIM7 (IntAct) [PMID 28777577]; PFKL (IntAct) [PMID 28777577]; PFKP (IntAct) [PMID 28777577]; PICALM (IntAct) [PMID 28777577]; PLAU (IntAct) [PMID 24457100]; PLAUR (IntAct) [PMID 24457100]; PM20D2 (BioGRID) [PMID 33961781]; PPP2CA (IntAct) [PMID 28777577]; PPP2CB (IntAct) [PMID 28777577]; PRKAA1 (IntAct) [PMID 28777577]; PSMC3 (IntAct) [PMID 28777577]; PSMD2 (IntAct) [PMID 28777577]; PSMD5 (IntAct) [PMID 28777577]; PTEN (IntAct/BioGRID/HPRD) [PMID 16169070]; PUF60 (IntAct) [PMID 28777577]; RAB3A (IntAct) [PMID 28777577]; RBBP4 (IntAct) [PMID 28777577].
ANG interacts with RBBP7 (IntAct) [PMID 28777577]; RIC8A (IntAct) [PMID 28777577]; RNH1 (BIND/IntAct/BioGRID/HPRD) [PMID 2742853, 9311977, 10413501, 25193113, 28514442, 33961781]; RUVBL1 (IntAct) [PMID 28777577]; RUVBL2 (IntAct) [PMID 28777577]; S100A10 (IntAct) [PMID 24457100]; SDF4 (IntAct) [PMID 28777577]; SFPQ (IntAct) [PMID 28777577]; SIK2 (BIND) [PMID 12842050]; SLC25A3 (IntAct) [PMID 28777577]; SNTB2 (IntAct) [PMID 28777577]; SSBP1 (IntAct) [PMID 28777577]; SUCLG1 (IntAct) [PMID 28777577]; TCP1 (IntAct) [PMID 28777577]; TIA1 (IntAct) [PMID 28777577]; TMEM33 (IntAct) [PMID 28777577]; TNFSF8 (HPRD) [PMID 11751393]; TP53 (BioGRID) [PMID 22266868]; TPP1 (IntAct) [PMID 28777577]; TUBA1B (IntAct) [PMID 28777577]; TUBA1C (IntAct) [PMID 28777577]; TUBA4A (IntAct) [PMID 28777577]; TUBB (IntAct) [PMID 28777577]; TUBB3 (IntAct) [PMID 28777577]; TUBB4B (IntAct) [PMID 28777577].
ANG interacts with TUBB6 (IntAct) [PMID 28777577]; TUBB8 (IntAct) [PMID 28777577]; UMPS (IntAct) [PMID 28777577]; UNC45A (IntAct) [PMID 28777577]; YWHAH (IntAct) [PMID 28777577]; YWHAQ (IntAct) [PMID 28777577].
ANG is in a complex with RNH1 (CORUM) [PMID 3470787].